Organism: Caenorhabditis elegans
Source: WormEnrichr library Coexpression Predicted GO Biological Process 2018
Set type: genes predicted for the term from their co-expression with genes already linked to it

Genes (200):
aagr-1, aagr-2, abf-2, abhd-5.1, acl-12, acy-4, aex-1, aex-4, afmd-1, aqp-4, asm-2, asp-17, asp-3, asp-4, asp-5, asp-6, B0303.11, C01B10.3, C18B2.4, C26B9.5, C26C6.9, C28G1.10, C31H5.6, C49C3.9, C50F4.8,
C55A6.7, cal-5, cat-4, catp-3, cav-2, cbl-1, cdr-1, cdr-2, clc-1, clec-61, clp-4, cnnm-2, col-42, cpr-3, cpr-6, cpt-3, cri-2, crn-7, ctl-1, ctl-2, ctsa-1.1, ctsa-1.2, cup-16, cyp-33C3, cyp-33C4,
cyp-33C7, cyp-33C8, cyp-33C9, cyp-33E1, cyp-34A2, cyp-34A5, cyp-34A8, cyp-34A9, cyp-35B1, D2030.2, dach-1, dhs-21, dpy-31, ets-9, F11F1.1, F13D11.3, F19C7.2, F20G2.5, F25E2.3, F32H5.1, F35C8.5, F35F10.1, F36F2.1, F41E7.2, F47E1.2,
F57B9.3, fat-1, fat-2, fat-4, fat-5, fat-6, fshr-1, ftn-1, gba-1, gcp-2.1, glc-1, glna-2, gpa-12, gpd-3, gpx-5, grd-3, hacl-1, hen-1, hgo-1, hizr-1, hzl-1, ins-7, jun-1, K07E1.1, K07E3.4,
K08D8.5, kgb-2, kin-15, lec-8, lfe-2, lgc-32, lgc-44, lgmn-1, lin-18, lipl-4, lipl-5, lys-1, lys-2, lys-7, maoc-1, mpk-2, msi-1, mtl-1, mul-1, nas-5, nekl-2, nex-1, nhr-153, nhr-8, nhr-80,
nhx-1, nhx-4, nlp-27, nlp-40, nrf-5, nspg-6, osm-11, pah-1, pept-3, pgp-11, pgp-3, pqm-1, prx-13, psd-1, pvf-1, pyk-2, R02F2.8, R07E3.4, R08F11.1, R09F10.1, rme-1, sbp-1, sek-4, sek-6, sid-2,
skr-3, slc-17.4, slc-17.6, slc-9B.2, sma-10, sma-4, sod-3, sod-4, spp-1, spp-12, spp-5, sqst-2, srdh-1, srp-1, srp-6, srp-8, sta-2, sulp-2, sulp-7, sulp-8, swt-1, swt-6, syx-2, tbh-1, thn-2,
ttm-2, ttr-21, twk-1, twk-42, twk-5, txt-11, vamp-8, vglu-3, W02B12.1, W03G11.3, Y105C5A.24, Y18D10A.23, Y32F6A.5, Y40H7A.10, Y43C5A.3, Y47G6A.5, Y4C6B.2, Y51A2D.13, Y51B9A.9, Y54G2A.18, Y59C2A.1, Y7A5A.1, zipt-2.1, zipt-2.2, ZK550.6

Set: negative regulation of endopeptidase activity (GO:0010951)
